galactosemia 4
Xenopus laevis, Alliance of Genome Resources disease annotations

A galactosemia characterized by persistent congenital galactosemia due to deficiency of the enzyme galactose mutarotase that has material basis in homozygous or compound heterozygous mutation in the GALM gene on chromosome 2p22.

Identifier: DOID:0060969
Synonyms: GALAC4; galactosemia IV; galactosemia type 4; galactose mutarotase deficiency; GALM deficiency; GALM-RELATED CONDITION
Parent terms: is a galactosemia
Evidence codes: IEA electronic annotation

Associated genes (1):
- galm.L (galactose mutarotase (aldose 1-epimerase) L homeolog): implicated via orthology, IEA based on GALM (Hsa)
